Organism: Homo sapiens
Source: Enrichr library Rummagene signatures
Set type: gene sets mined from supplementary tables of open-access papers
Resource: https://rummagene.com/

Labelled up (61):
ABCB7 ACADVL AFG3L2 ALAS1 ALDH6A1 ATP5F1D ATP5PO ATP6AP1 ATP6V0B ATP6V0C ATP6V1D ATP6V1G1 BAX BCKDHA CASP7 COX15 COX17 COX4I1 COX5B COX8A CPT1A CS CYC1 DLST ETFB
ETFDH GLUD1 GLUD2 GOT2 GPI GPX4 HTRA2 IDH2 IDH3G LRPPRC MDH2 MFN2 MRPL11 NDUFA3 NDUFA8 NDUFB8 NDUFS2 NDUFS3 NDUFS8 NDUFV1 OGDH OXA1L PDHX PMPCA POLR2F
POR SDHA SDHC SDHD SLC25A11 SURF1 TCIRG1 TIMM10 TIMM13 TIMM50 UQCRC1

Gene list: PMC5364060-NIHMS808256-supplement-supp table1.xlsx-ES Pathway Up - Genes-Oxidative Phosphorylation
Study: PMC5364060
